# FHA domain binding

Organism: Homo sapiens
Source: Gene Ontology annotations
Aspect: molecular function
Evidence codes: IPI physical interaction

Binding to a FHA domain of a protein. The FHA domain is a phosphopeptide recognition domain found in many regulatory proteins, and consists of approximately 80-100 amino acid residues folded into an 11-stranded beta sandwich.

Genes annotated directly (1):
- XRCC4 (X-ray repair cross complementing 4): enables, IPI with PNKP PMID:15385968

Identifier: GO:0070975
Synonyms: Forkhead-associated domain binding
Parent terms: is a protein domain specific binding
